carbohydrate biosynthetic process
Pseudomonas aeruginosa PAO1, Gene Ontology annotations

The chemical reactions and pathways resulting in the formation of carbohydrates, any of a group of organic compounds based of the general formula Cx(H2O)y.

Identifier: GO:0016051
Synonyms: anabolic carbohydrate metabolic process; anabolic carbohydrate metabolism; carbohydrate anabolism; carbohydrate biosynthesis; carbohydrate formation; carbohydrate synthesis
Parent terms: is a carbohydrate metabolic process; is a biosynthetic process
Child terms with annotated genes: polysaccharide biosynthetic process (102); oligosaccharide biosynthetic process (24); monosaccharide biosynthetic process (12)
Aspect: biological process
Evidence codes: IEA electronic annotation

Genes annotated directly (1):
- PA5078 (glucan biosynthesis protein G): involved in, IEA

Further genes annotated to more specific terms (113):
PA5458, waaC, pslB, rmlB, algA, PA2164, ndvB, PA5008, PA4425, wzt, migA, rhlC, algL, PA4820, PA2151, hisH2, PA3559, wbpI, algR, arnT, gmd, arnD, algJ, algD, PA3242,
PA5455, wbpY, fbp, ndk, PA4457, rmlA, waaA, wbpX, galU, arnF, PA4458, pgk, PA3157, alg8, kdsA, PA5003, PA1972, rfaE, PA4818, PA2022, PA5001, sdaB, PA5327, kdsB, arnE,
PA5459, PA2162, wbpB, wbpD, rmlD, tpiA, lpxK, wzx, algE, pelA, wbpH, algB, pslJ, PA5456, waaF, wbpW, wzz, algC, sdaA, algG, glgB, PA0938, wbpL, mdoH, PA5457,
ppsA, wzy, PA4069, arnA, arnC, rfaD, lpxA, pslI, wbpK, wbpA, PA3310, waaG, PA1014, wapR, arnB, wbpM, algI, rmd, PA5238, wzm, pckA, PA2165, waaP, algX, algK,
alg44, wbpE, wbpZ, waaL, PA4517, pgi, hisF2, PA0006, PA4338, ppc, algF, rmlC, algP
